Organism: Xenopus tropicalis
Source: Gene Ontology annotations
Aspect: cellular component
Evidence codes: IBA biological aspect of ancestor; IEA electronic annotation; ISS sequence or structural similarity

Genes annotated directly (4):
- cpsf2: part of, IEA; IBA
- cpsf3: part of, IEA; IBA
- cpsf4: part of, ISS; IEA
- cpsf4l: part of, IEA

Genes annotated directly: part of, IBA (8):
cpsf1, cpsf6, cpsf7, fip1l1, LOC105948070, ssu72, sympk, wdr33

GO term: mRNA cleavage and polyadenylation specificity factor complex
A multisubunit complex that binds to the canonical AAUAAA hexamer and to U-rich upstream sequence elements on the pre-mRNA, thereby stimulating the otherwise weakly active and nonspecific polymerase to elongate efficiently RNAs containing a poly(A) signal.
Identifier: GO:0005847
Parent terms: is a mRNA cleavage factor complex
